GO term: heart capillary growth
Species: Mus musculus
Database: Gene Ontology annotations
Description: The increase in heart capillaries that accompanies physiological hypertrophy of cardiac muscle.
Identifier: GO:0003248
Parent terms: is a developmental growth; part of heart growth; part of coronary vasculature development
Aspect: biological process
Evidence codes: IMP mutant phenotype

Genes annotated directly (1):
- Abcg2 (ATP binding cassette subfamily G member 2 (Junior blood group)): acts upstream of or within, IMP PMID:20829509
